Gene set: HP_CONGENITAL_ADRENAL_HYPERPLASIA
Species: Homo sapiens
Database: MSigDB 2026.2.Hs, Human Phenotype Ontology
Description: Congenital adrenal hyperplasia. A type of adrenal hyperplasia with congenital onset. [https://orcid.org/0000-0002-0736-9199]
Exact source: HP:0008258

Members (7):
- POR (cytochrome p450 oxidoreductase)
- CYP11B1 (cytochrome P450 family 11 subfamily B member 1)
- HSD3B2 (hydroxy-delta-5-steroid dehydrogenase, 3 beta- and steroid delta-isomerase 2)
- STAR (steroidogenic acute regulatory protein)
- HSD11B1 (hydroxysteroid 11-beta dehydrogenase 1)
- CYP17A1 (cytochrome P450 family 17 subfamily A member 1)
- H6PD (hexose-6-phosphate dehydrogenase/glucose 1-dehydrogenase)
